LINC01396
Homo sapiens, Enrichr library lncHUB lncRNA Co-Expression

Set type: genes whose expression correlates most with the named gene across public RNA-seq samples
Resource: https://amp.pharm.mssm.edu/lnchub/

Genes (100):
- ADGRL1 (adhesion G protein-coupled receptor L1)
- ANAPC4 (anaphase promoting complex subunit 4)
- ANKDD1A (ankyrin repeat and death domain containing 1A)
- ANKS3 (ankyrin repeat and sterile alpha motif domain containing 3)
- ANXA2R (annexin A2 receptor)
- APBB3 (amyloid beta precursor protein binding family B member 3)
- ARMS2 (age-related maculopathy susceptibility 2)
- ASRGL1 (asparaginase and isoaspartyl peptidase 1)
- ASXL3 (ASXL transcriptional regulator 3)
- B4GALNT4 (beta-1,4-N-acetyl-galactosaminyltransferase 4)
- BEX5 (brain expressed X-linked 5)
- BRD3OS (BRD3 opposite strand)
- BRF1 (BRF1 general transcription factor IIIB subunit)
- BRICD5 (BRICHOS domain containing 5)
- BSX (brain specific homeobox)
- C19orf18 (chromosome 19 open reading frame 18)
- C20orf96 (chromosome 20 open reading frame 96)
- CA8 (carbonic anhydrase 8 (inactive))
- CCDC178 (coiled-coil domain containing 178)
- CCDC180 (coiled-coil domain containing 180)
- CCDC181 (coiled-coil domain containing 181)
- CHODL (chondrolectin)
- CORT (cortistatin)
- CRYBB2 (crystallin beta B2)
- CSTPP1 (centriolar satellite-associated tubulin polyglutamylase complex regulator 1)
- DALRD3 (DALR anticodon binding domain containing 3)
- DIPK1B (divergent protein kinase domain 1B)
- DLX5 (distal-less homeobox 5)
- DLX6 (distal-less homeobox 6)
- DPM3 (dolichyl-phosphate mannosyltransferase subunit 3, regulatory)
- EDDM13 (epididymal protein 13)
- ELP3 (elongator acetyltransferase complex subunit 3)
- EMX2 (empty spiracles homeobox 2)
- EYA2 (EYA transcriptional coactivator and phosphatase 2)
- FAM171B (family with sequence similarity 171 member B)
- FAM193A (family with sequence similarity 193 member A)
- HEY2 (hes related family bHLH transcription factor with YRPW motif 2)
- HOXB3 (homeobox B3)
- HOXB5 (homeobox B5)
- HOXB6 (homeobox B6)
- HOXB7 (homeobox B7)
- HOXB8 (homeobox B8)
- KIZ (kizuna centrosomal protein)
- KLHL17 (kelch like family member 17)
- LIMS3 (LIM zinc finger domain containing 3)
- LIMS4 (LIM zinc finger domain containing 4)
- LUC7L (LUC7 like)
- MEX3A (mex-3 RNA binding family member A)
- MSI1 (musashi RNA binding protein 1)
- MSX1 (msh homeobox 1)
- MTLN (mitoregulin)
- MTRNR2L8 (MT-RNR2 like 8 (pseudogene))
- NDUFS5 (NADH:ubiquinone oxidoreductase subunit S5)
- NPAS3 (neuronal PAS domain protein 3)
- NPHP1 (nephrocystin 1)
- NPIPA2 (nuclear pore complex interacting protein family member A2)
- NPIPA3 (nuclear pore complex interacting protein family member A3)
- NPIPA5 (nuclear pore complex interacting protein family member A5)
- NPIPA7 (nuclear pore complex interacting protein family member A7)
- NPIPA8 (nuclear pore complex interacting protein family member A8)
- NPIPA9 (nuclear pore complex interacting protein family member A9)
- NPIPB11 (nuclear pore complex interacting protein family member B11)
- NPIPB7 (nuclear pore complex interacting protein family member B7)
- NUDT17 (nudix hydrolase 17)
- P2RY11 (purinergic receptor P2Y11)
- PDZD7 (PDZ domain containing 7)
- PLA2G2C (phospholipase A2 group IIC)
- PPIAL4H (peptidylprolyl isomerase A like 4H)
- PRAF2 (PRA1 domain family member 2)
- PRR36 (proline rich 36)
- PTOV1 (PTOV1 extended AT-hook containing adaptor protein)
- RANGRF (RAN guanine nucleotide release factor)
- REM2 (RRAD and GEM like GTPase 2)
- RHEX (regulator of hemoglobinization and erythroid cell expansion)
- SAXO5 (stabilizer of axonemal microtubules 5)
- SH2B1 (SH2B adaptor protein 1)
- SLC25A35 (solute carrier family 25 member 35)
- SNRPA (small nuclear ribonucleoprotein polypeptide A)
- SOX17 (SRY-box transcription factor 17)
- SPECC1 (sperm antigen with calponin homology and coiled-coil domains 1)
- SPPL2B (signal peptide peptidase like 2B)
- SPRY3 (sprouty RTK signaling antagonist 3)
- STK36 (serine/threonine kinase 36)
- STX18 (syntaxin 18)
- TIGD1 (tigger transposable element derived 1)
- TLX1 (T cell leukemia homeobox 1)
- TMA7 (translation machinery associated 7 homolog)
- TMEM175 (transmembrane protein 175)
- TSHZ1 (teashirt zinc finger homeobox 1)
- UBE2Q2P16 (UBE2Q2 pseudogene 16)
- UBQLNL (ubiquilin like)
- YJU2B (YJU2 splicing factor homolog B)
- ZFHX2 (zinc finger homeobox 2)
- ZNF177 (zinc finger protein 177)
- ZNF205 (zinc finger protein 205)
- ZNF358 (zinc finger protein 358)
- ZNF516 (zinc finger protein 516)
- ZNF692 (zinc finger protein 692)
- ZNF821 (zinc finger protein 821)
- ZRSR2 (zinc finger CCCH-type, RNA binding motif and serine/arginine rich 2)
